Organism: Caenorhabditis elegans
Source: WormEnrichr library GO Biological Process AutoRIF
Set type: genes linked to the term through PubMed papers that mention both

Genes (35):
apa-2, C27B7.7, cyp-33E1, dao-5, dpy-23, dyn-1, ehs-1, eipr-1, erm-1, F35A5.8, fat-3, hal-3, inx-10, inx-8, itsn-1, let-413, nca-2, pas-7, rab-3, rab-5, rabx-5, rme-1, sax-7, snb-1, snt-1,
sph-1, spp-10, sqv-8, unc-10, unc-26, unc-41, unc-57, unc-77, unc-80, ykt-6

Gene list: synaptic vesicle recycling (GO:0036465)
